GO term: isocitrate metabolic process
Species: Drosophila melanogaster
Database: Gene Ontology annotations
Description: The chemical reactions and pathways involving isocitrate, the anion of isocitric acid, 1-hydroxy-1,2,3-propanetricarboxylic acid. Isocitrate is an important intermediate in the TCA cycle and the glycoxylate cycle.
Identifier: GO:0006102
Synonyms: isocitrate metabolism
Parent terms: is a tricarboxylic acid metabolic process; is a secondary alcohol metabolic process
Aspect: biological process
Evidence codes: IBA biological aspect of ancestor; IDA direct assay; IEA electronic annotation; ISS sequence or structural similarity

Genes annotated directly (2):
- Idh (Isocitrate dehydrogenase): involved in, IDA; IEA; IBA
- Idh3g (Isocitrate dehydrogenase (NAD(+)) 3 non-catalytic subunit gamma): involved in, ISS; IBA

Genes annotated directly: involved in, IBA (5):
CG32026, CG3483, CG7755, Idh3a, Idh3b
